Organism: Homo sapiens
Source: GenCC gene-disease validity submissions

Genes (1):
- CRYAB (crystallin alpha B): limited (autosomal recessive, Ambry Genetics); strong (autosomal recessive, Labcorp Genetics (formerly Invitae)) PMID:11687538 PMID:21130652; supportive (autosomal recessive, Orphanet) PMID:21337604; moderate (autosomal recessive, G2P) PMID:21130652 PMID:21337604

Disease: fatal infantile hypertonic myofibrillar myopathy
Identifier: MONDO:0013472
